GO term: growth cone lamellipodium
Species: Rattus norvegicus
Database: Gene Ontology annotations
Description: A thin sheetlike process extended by the leading edge of an axonal or dendritic growth cone; contains a dense meshwork of actin filaments.
Identifier: GO:1990761
Parent terms: is a lamellipodium; is a neuron projection; part of growth cone
Aspect: cellular component
Evidence codes: IDA direct assay

Genes annotated directly (3):
- Apbb1 (amyloid beta precursor protein binding family B member 1): located in, IDA PMID:12843239
- Ppp1r9a (protein phosphatase 1, regulatory subunit 9A): located in, IDA PMID:9362513
- App (amyloid beta precursor protein): located in, IDA PMID:12843239
